Biotin iModulon
Escherichia coli K-12 MG1655, iModulonDB, dataset modulome

Regulator: BirA
Function: Biotin biosynthesis
Category: Cofactor Metabolism
Overlap with the known regulon: precision 83%, recall 100%
Method: independent component analysis of an RNA expression compendium
Expression variance explained: 0.35%

Member genes:
- bioA (b0774): adenosylmethionine-8-amino-7-oxononanoate aminotransferase [Coenzyme transport and metabolism]
- bioB (b0775): biotin synthase [Coenzyme transport and metabolism]
- bioF (b0776): 8-amino-7-oxononanoate synthase [Coenzyme transport and metabolism]
- bioC (b0777): malonyl-acyl carrier protein methyltransferase [Coenzyme transport and metabolism]
- bioD (b0778): dethiobiotin synthetase [Coenzyme transport and metabolism]
- bioP (b3827): biotin transporter [Amino acid transport and metabolism]
